forebrain radial glial cell differentiation
Gallus gallus, Gene Ontology annotations

The process in which neuroepithelial cells of the neural tube give rise to radial glial cells, specialized bipotential progenitors cells of the forebrain. Differentiation includes the processes involved in commitment of a cell to a specific fate.

Identifier: GO:0021861
Synonyms: radial glial cell differentiation in forebrain
Parent terms: is a radial glial cell differentiation; part of forebrain generation of neurons
Aspect: biological process
Evidence codes: ISS sequence or structural similarity

Genes annotated directly (1):
- METTL14 (methyltransferase like 14): involved in, ISS
